GRAP (Homo sapiens): relations recorded in curated interaction databases

GRAP interacts with ADAM10 (IntAct) [PMID 25036101]; ARHGAP32 (BIND/HPRD) [PMID 12819203]; BCR (IntAct) [PMID 8995379]; DDX39A (BioGRID) [PMID 32393512]; DNM2 (IntAct) [PMID 32814053]; DPPA4 (IntAct/BioGRID) [PMID 32296183]; E2F1 (BIND) [PMID 12629508]; EPOR (BioGRID/HPRD) [PMID 8647802]; FASLG (BioGRID/HPRD) [PMID 11741599]; FYN (HPRD) [PMID 8995379]; GAB2 (BioGRID) [PMID 10391903]; HTT (IntAct) [PMID 32814053]; KHDRBS1 (HPRD) [PMID 8995379]; KIT (BioGRID/HPRD) [PMID 8647802]; LAT (BioGRID/HPRD) [PMID 8995379, 9489702, 12186560]; LCK (HPRD) [PMID 8995379]; PLCG1 (HPRD) [PMID 8995379]; PRRG4 (IntAct/BioGRID) [PMID 23873930]; RBPMS (IntAct/BioGRID) [PMID 25416956]; REL (IntAct/BioGRID) [PMID 32296183]; SHC1 (IntAct/HPRD) [PMID 8995379]; SOS1 (BioGRID/HPRD) [PMID 8647802, 8995379]; TAF1 (BIND) [PMID 12808131]; TOX (IntAct/BioGRID) [PMID 32296183]; TRIM21 (IntAct/BioGRID) [PMID 25416956, 32296183].